Organism: Homo sapiens
Source: Harmonizome dataset DepMap CRISPR Gene Dependency
Set type: cell line
Association: gene-cell line associations by sensitivity of cell line to gene knockdown
Measurement: relative cell proliferation

Genes (601):
IRX1, CIMIP2C, SLC24A4, AP5S1, PIWIL4, CLCNKA, RPA4, ELF3, COPS7A, CASP1, ZSWIM5, LCE6A, DYNC2I1, LILRA4, ZNF490, CYSRT1, ENOX1, ENTREP3, MYCBP, RPH3A, GABRB1, EIF5A2, TIPE2, PSMD10, SMARCA2,
CATSPER3, THYN1, S100A2, ACSM6, BSND, PYY, SLC20A2, ZNF835, SLFN13, MFSD2A, ITPRIPL1, APH1B, FOXE3, MLC1, TEX22, ZFP69B, TRPV6, ST3GAL4, TOR1B, ZNF606, AKR1A1, PLPP3, KCNJ1, GABPB2, SIGLEC1,
EHD3, GNB5, A4GALT, SFRP1, NCALD, SMUG1, DUSP29, DAPK2, TMEM239, HTR1F, RRAGD, CLBA1, TMEM69, ADSS1, RNASET2, DYNLT5, CDV3, DKK2, PTPRN2, CFAP144, ZMYND12, LYG1, GBA1, SET, ZNF862,
VSIG10, VWA3B, UBR7, CYP4F12, GPR68, DHCR7, CZIB, TIE1, NALCN, LRRC28, RIN3, GNPDA2, RORC, CYP46A1, DOCK3, MOG, TAS2R60, FOXA1, BNIPL, PRMT8, SPRING1, CCN4, TEX101, ZYG11B, OR6X1,
GRM8, KY, CCS, TBX15, RASSF2, CEP170B, OR9A4, CIART, SLC5A3, SPEF1, CRTC2, SH3BP4, LCE3B, YIPF7, HIVEP3, BMP8B, EPHA10, IL2, ZNF34, SLC16A3, CTSK, GUCA2B, NUDT8, INPP5B, ZFP69,
SV2A, NFAM1, CA12, OR51Q1, KRT75, MEPE, FAM222A, LYSET, DPPA2, MYO16, HPCAL4, DEFA4, NT5C1A, HRH4, OLFML1, ADGRE3, BEND5, BPIFB3, SH2B1, NTAQ1, CRNN, CYP2C18, AGBL4, BOC, IFI44,
TMEM35A, OR10T2, STMP1, NHERF4, BBS9, ZKSCAN2, TMSB4X, XAGE5, LAIR1, SULT1B1, C6orf47, ACSM2B, KBTBD12, PCSK9, CGN, STARD8, MROH7, CBX1, SERPINA4, ANKRD31, RAB9B, RFX5, MACF1, CCDC158, TIAM1,
ELOVL3, TRIP6, METTL25, DRP2, MYT1L, TCL1B, FERD3L, NUDT13, FAM241B, AP3M2, KRT13, KRTAP19-3, DLG2, SCMH1, PHIP, OSBPL1A, KRTAP15-1, DDX19B, DNAJB12, AFF3, ZNF384, FAM178B, ADAMTS13, HAS3, PRDM9,
STX19, TNFSF12, MARCHF1, TRAK1, CNTROB, RDH10, ZNF687, FOXM1, EXO5, ITGBL1, COL17A1, SACK1H, NLRC4, GRIN2A, CCDC121, SLAIN1, SPACA7, RNF6, SEPTIN3, UBE2A, TAP2, DGLUCY, FBN1, SPAG17, TMPRSS3,
TTLL1, MAP3K19, OR10G7, LHFPL5, GTSE1, S100A12, SPATA6, DLGAP5, GCKR, MINPP1, PEBP1, IER5L, RAB5B, GTF2I, PROZ, ACTR1B, DTHD1, MARK3, CAMKK2, CD164L2, C21orf91, DHX58, TRIM43, OR10H4, PHYH,
PPM1K, LRRC4B, H2AZ2, TLCD5, PROKR1, PGLYRP4, DNAH3, OR4F15, PADI3, DGKZ, TCF23, MLIP, CDC42EP5, CATSPERQ, KRT71, MYH3, CHN1, RNF128, FUZ, E2F1, TPM1, CYLD, PITPNC1, PIN1, TKTL2,
RBM46, CDC25B, CCDC78, ZNF684, RADIL, ALDH1A1, BPIFA1, MGAT4A, CHRNA6, SFTPA2, SIRPG, C7orf33, POSTN, APOA5, OR5W2, DOP1A, ABCC11, ANGPT1, ANXA9, DSCAML1, UAP1, SCN3B, SMG9, IFT80, TBC1D16,
FAM131B, GADD45A, KCNK13, PRR15, AK7, KRT6C, SMYD1, TAS2R4, MSI1, SLC16A12, DBNL, GJA5, GPR155, PEX11B, LTAP1, ARHGEF17, DACH2, EGLN2, RAD54L, IMPDH1, TMEM250, B4GALT2, BBLN, DRG1, GABRA4,
ARHGAP32, BEST2, TDRD9, KIF26A, NBPF3, ZBTB12, MOB3C, GIMAP1, PDGFD, TCF15, ABCD2, CLEC17A, PTPRU, TTC7B, SIGLEC8, GPT2, TAS2R38, RSPH4A, DENND2A, FCN2, GJA9, OR6C76, H2AC21, NUAK2, KCTD8,
HYDIN, TSPO, PSKH2, LAPTM4B, TMEM63B, SPANXN5, ZNF766, USP11, LRRC32, COLEC10, GJA3, PDZK1IP1, TEX29, S100A5, CDH18, PPY, B3GALNT1, SIRT4, KRT33B, ZNF775, PDE4D, ANO4, PHF1, LY6K, TAGLN3,
S100A11, AGAP1, CC2D1B, RDH8, TPO, IVD, ADRA2B, OR7A5, PROS1, EFEMP2, RNF180, GOLGA5, DTX3L, PROM1, CRB1, KRT6A, SFR1, GSDME, ADAM7, TPP1, CUTC, MYO1H, ZNF25, FREY1, RD3L,
TAL2, SLMAP, ASB9, CRISP1, HOXA2, LGALS9B, KCNIP1, RNF14, IRS2, KRT74, KCNMB3, KRT79, KRTAP8-1, MOB3A, EPS15, IFT46, EFNA4, SLC39A11, RARRES2, B4GALT1, MT1G, SLC50A1, OR10G8, USP34, DNAI2,
SLC37A1, MMP28, SPIC, TPM3, BLZF1, FIMP1, GCHFR, CYBC1, SERPINB12, LRRC8A, NTMT1, LCN15, CHST15, HTR5A, ADGRB3, GON4L, GPR15LG, SPAG6, STAT3, SLC6A6, ANKRD35, DYDC1, CIMAP2, DIO2, DPM3,
SYT1, KRT10, DAB1, MSH4, TACSTD2, LIPM, AQP10, GOLM2, TYW3, TP53I13, JAK1, GKN2, OR1Q1, TRIM50, SLC38A9, IL21R, CHRNA1, VASH1, ENSA, ADAM15, TBX22, RAB27A, MAP1LC3B, PRUNE1, TRIP10,
GPIHBP1, SLC51B, HYI, ATP8A1, XCR1, RCOR1, FASN, MKRN1, TSPYL5, PAK3, SHH, HEATR4, SUGP2, QPRT, FTCD, KRT86, CLK2, ADCYAP1, SLC44A4, FOXK1, OR51A4, RSPH3, FLG, SPATA31A7, FLVCR2,
OR52N1, CACHD1, LZTS3, HTR3B, HAX1, UXS1, FAM219A, RIPPLY1, MYL7, TULP3, IFI27, ZFYVE19, PSMA8, NPEPPS, PSAP, ZNF555, DZIP1, FAHD2B, PCDH11X, NRDC, CKAP2, RALA, REV3L, RNF26, KIFC3,
RAB43, NADSYN1, ACTA2, IL6ST, RAC3, VPS4A, ERC2, AP3S1, ZFAND3, SWI5, KNCN, GOLGB1, PRXL2A, LYSMD1, NDUFAF2, REEP2, HMGN3, FNDC8, CD160, SH3BGRL3, ADCY10, DCX, UGT2B17, ARNT, PHF24,
CST6, CNNM4, IGF2BP2, RAB3B, AGPAT4, SYNE4, MS4A8, OXCT1, DAO, STXBP1, CDPF1, SLC26A11, DPM2, TULP2, ZBTB34, EXOC6, PDE9A, HOXC4, RUSC1, NLRP11, TOP6BL, KDM4B, LCE3A, PLG, FMO5,
CBLIF, GPX7, LRRN3, HHIPL1, SAMD4B, SUV39H2, ITGAM, ACACA, C1orf226, REXO4, PGAP3, DNAI1, EPHA3, ADAMTSL4, CRACDL, HDC, FOXN4, MICA, C8A, MEX3B, ODAD3, PLA2G12A, GUCY2C, NFIA, LRRC10,
SCD5

Gene list: NCIH2126
Lung Adenocarcinoma cell line (Cancer Dependency Map)
Link: https://depmap.org/portal/cell_line/ACH-000785
